IRE1-mediated unfolded protein response (GO:0036498)
Homo sapiens, miEAA, GO Annotations indirect mature

microRNAs (320):
hsa-miR-548ar-5p hsa-miR-6808-5p hsa-miR-4635 hsa-miR-548u hsa-miR-3689c hsa-miR-125a-3p hsa-miR-5089-5p hsa-miR-365b-3p hsa-miR-4698 hsa-miR-192-5p hsa-miR-520h hsa-miR-4500 hsa-miR-1200 hsa-miR-373-3p hsa-miR-548ae-5p hsa-miR-6134 hsa-miR-22-3p hsa-miR-15b-5p hsa-miR-4254 hsa-miR-122-5p hsa-miR-520b-3p hsa-miR-21-3p hsa-miR-548ay-5p hsa-miR-551b-5p hsa-miR-4752
hsa-miR-4539 hsa-miR-4649-3p hsa-miR-4289 hsa-miR-20b-5p hsa-miR-4446-5p hsa-miR-548o-5p hsa-miR-107 hsa-miR-6891-5p hsa-miR-5581-3p hsa-miR-675-5p hsa-miR-6780a-5p hsa-let-7f-5p hsa-miR-451b hsa-miR-506-5p hsa-miR-526b-3p hsa-miR-1268a hsa-miR-4324 hsa-miR-199a-5p hsa-miR-548ad-5p hsa-miR-3605-5p hsa-miR-670-3p hsa-miR-30a-3p hsa-let-7e-5p hsa-miR-4657 hsa-miR-940
hsa-miR-3190-3p hsa-miR-6749-3p hsa-miR-1199-5p hsa-miR-195-5p hsa-miR-3074-5p hsa-miR-450a-1-3p hsa-miR-5571-5p hsa-miR-1225-3p hsa-miR-503-5p hsa-miR-520c-3p hsa-let-7b-5p hsa-miR-3910 hsa-miR-1827 hsa-miR-1287-5p hsa-miR-548ab hsa-miR-1233-3p hsa-miR-619-5p hsa-miR-302c-3p hsa-miR-485-5p hsa-miR-4491 hsa-miR-15a-5p hsa-miR-6506-5p hsa-miR-3973 hsa-miR-4786-5p hsa-miR-548au-5p
hsa-miR-4434 hsa-miR-559 hsa-miR-4687-3p hsa-miR-302d-3p hsa-miR-145-3p hsa-miR-3663-5p hsa-miR-203b-3p hsa-miR-510-3p hsa-miR-490-3p hsa-miR-6893-5p hsa-miR-6807-5p hsa-miR-24-3p hsa-miR-450b-5p hsa-miR-6513-5p hsa-miR-7-5p hsa-miR-646 hsa-miR-302e hsa-miR-8085 hsa-miR-106a-3p hsa-miR-7151-3p hsa-miR-6890-5p hsa-miR-4746-3p hsa-miR-5683 hsa-miR-375-3p hsa-miR-185-5p
hsa-miR-3689d hsa-miR-1273h-5p hsa-miR-6880-5p hsa-miR-378j hsa-miR-650 hsa-miR-6788-5p hsa-miR-6771-5p hsa-miR-98-5p hsa-miR-214-3p hsa-miR-3689b-3p hsa-miR-30b-3p hsa-miR-4320 hsa-miR-1265 hsa-miR-1291 hsa-miR-548as-5p hsa-miR-16-5p hsa-miR-6507-5p hsa-miR-548ah-5p hsa-miR-302f hsa-miR-887-5p hsa-miR-3185 hsa-miR-497-5p hsa-miR-302a-3p hsa-miR-519d-3p hsa-miR-645
hsa-miR-4478 hsa-miR-6783-3p hsa-miR-106b-5p hsa-miR-4306 hsa-miR-329-5p hsa-miR-193b-5p hsa-miR-615-3p hsa-miR-548h-5p hsa-miR-106a-5p hsa-miR-552-3p hsa-miR-424-5p hsa-miR-4424 hsa-miR-142-3p hsa-miR-5192 hsa-miR-3941 hsa-miR-192-3p hsa-miR-548i hsa-miR-4653-3p hsa-miR-3173-3p hsa-miR-4731-5p hsa-miR-3135b hsa-miR-186-5p hsa-miR-6884-5p hsa-miR-6745 hsa-miR-7161-5p
hsa-miR-506-3p hsa-miR-6731-5p hsa-miR-193b-3p hsa-miR-6833-5p hsa-miR-3934-5p hsa-miR-122b-5p hsa-miR-5193 hsa-miR-6872-3p hsa-miR-6838-5p hsa-miR-603 hsa-miR-3612 hsa-miR-7157-5p hsa-miR-3652 hsa-miR-4310 hsa-miR-339-5p hsa-miR-548bb-5p hsa-miR-8485 hsa-miR-548y hsa-miR-4644 hsa-miR-4667-3p hsa-let-7d-5p hsa-miR-215-5p hsa-miR-518f-3p hsa-miR-103a-3p hsa-let-7a-5p
hsa-miR-8053 hsa-miR-548w hsa-miR-331-3p hsa-miR-6131 hsa-miR-3149 hsa-miR-342-3p hsa-miR-302b-3p hsa-miR-6887-3p hsa-miR-935 hsa-miR-219b-3p hsa-miR-520g-3p hsa-miR-1343-3p hsa-miR-625-3p hsa-miR-4695-5p hsa-miR-17-5p hsa-miR-363-5p hsa-miR-548ap-5p hsa-miR-3622b-5p hsa-miR-365a-3p hsa-miR-3926 hsa-miR-1306-5p hsa-miR-8087 hsa-miR-4700-3p hsa-miR-3115 hsa-miR-5589-5p
hsa-miR-644a hsa-miR-7977 hsa-miR-3928-3p hsa-miR-648 hsa-miR-3150b-3p hsa-miR-3714 hsa-miR-5000-3p hsa-miR-4784 hsa-miR-6769a-3p hsa-miR-548aq-5p hsa-miR-138-1-3p hsa-miR-8063 hsa-let-7g-5p hsa-miR-4775 hsa-let-7c-5p hsa-miR-6867-5p hsa-miR-3915 hsa-miR-20a-5p hsa-miR-520a-3p hsa-miR-6748-5p hsa-miR-4466 hsa-let-7g-3p hsa-miR-6851-5p hsa-miR-4436a hsa-miR-4516
hsa-let-7a-2-3p hsa-miR-7158-3p hsa-miR-329-3p hsa-miR-4716-5p hsa-miR-610 hsa-miR-4668-3p hsa-miR-4323 hsa-miR-3609 hsa-miR-6717-5p hsa-miR-6818-5p hsa-miR-4524b-5p hsa-miR-124-3p hsa-miR-548ak hsa-miR-548j-5p hsa-miR-383-3p hsa-miR-539-5p hsa-let-7i-5p hsa-miR-3689a-3p hsa-miR-6766-5p hsa-miR-202-3p hsa-miR-512-3p hsa-miR-8073 hsa-miR-548a-5p hsa-miR-6779-5p hsa-miR-3943
hsa-miR-4768-3p hsa-miR-218-5p hsa-miR-548d-5p hsa-miR-7152-5p hsa-miR-3140-3p hsa-miR-4302 hsa-miR-4709-3p hsa-miR-1184 hsa-miR-4284 hsa-miR-372-3p hsa-miR-4755-5p hsa-miR-4680-5p hsa-miR-484 hsa-miR-6069 hsa-miR-544b hsa-miR-3929 hsa-miR-574-5p hsa-miR-548am-5p hsa-miR-4764-5p hsa-miR-4458 hsa-miR-320c hsa-miR-4483 hsa-miR-411-5p hsa-miR-30c-1-3p hsa-miR-6839-5p
hsa-miR-4738-3p hsa-miR-3170 hsa-miR-4430 hsa-miR-5703 hsa-miR-122b-3p hsa-miR-194-3p hsa-miR-590-3p hsa-miR-585-3p hsa-miR-649 hsa-miR-548b-5p hsa-miR-221-5p hsa-miR-1-3p hsa-miR-520e-3p hsa-miR-7847-3p hsa-miR-3122 hsa-miR-665 hsa-miR-5006-3p hsa-miR-877-3p hsa-miR-320a-3p hsa-miR-6751-3p hsa-miR-6855-5p hsa-miR-6878-5p hsa-miR-26b-5p hsa-miR-6746-5p hsa-miR-127-3p
hsa-miR-6832-5p hsa-miR-4524a-5p hsa-miR-210-3p hsa-miR-4797-5p hsa-miR-4722-5p hsa-miR-5582-5p hsa-miR-4531 hsa-miR-1268b hsa-miR-642a-5p hsa-miR-93-5p hsa-miR-520d-3p hsa-miR-3913-5p hsa-miR-1293 hsa-miR-3690 hsa-miR-6756-5p hsa-miR-548c-5p hsa-miR-7160-5p hsa-miR-362-3p hsa-miR-30c-2-3p hsa-miR-548s
